Todd Paralysis
Homo sapiens, DisGeNET, curated associations

UMLS: C0234544
Class: Sign or Symptom

Associated genes (9):
- APP (amyloid beta precursor protein): score 0.30; CTD; 5 papers
- ATP7A (ATPase copper transporting alpha): score 0.30; CTD; 1 papers
- BCHE (butyrylcholinesterase): score 0.30; CTD; 10 papers
- CHRND (cholinergic receptor nicotinic delta subunit): score 0.30; CTD; 1 papers
- INS (insulin): score 0.30; CTD; 1 papers
- MOG (myelin oligodendrocyte glycoprotein): score 0.30; CTD; 1 papers
- SIRT1 (sirtuin 1): score 0.30; CTD; 1 papers
- TRPM7 (transient receptor potential cation channel subfamily M member 7): score 0.30; CTD; 1 papers
- UNC45B (unc-45 myosin chaperone B): score 0.30; CTD; 1 papers
